Organism: Mus musculus
Source: miEAA, miRTarBase mature

microRNAs (1):
mmu-miR-7b-5p

microRNA set: Fgf1
